# autosomal dominant intellectual developmental disorder 47

Organism: Mus musculus
Source: Alliance of Genome Resources disease annotations
Evidence codes: IEA electronic annotation

An autosomal dominant intellectual developmental disorder that has material basis in heterozygous mutation in the STAG1 gene on chromosome 3q22.

Associated genes (1):
- Stag1 (STAG1 cohesin complex component): implicated via orthology, IEA based on STAG1 (Hsa)

Identifier: DOID:0080238
Synonyms: autosomal dominant mental retardation 47; INTELLECTUAL DISABILITY, AUTOSOMAL DOMINANT 47; MRD47; STAG1-RELATED CONDITION
Parent terms: is a autosomal dominant intellectual developmental disorder
